# LMX1B (LIM homeobox transcription factor 1 beta)

Organism: Homo sapiens
Source: ChEA3 tissue library, urinary
Content: genes co-expressed with the factor in samples of this tissue

Co-expressed genes (300):
BAHCC1, WT1, BCL7A, HOXD11, SPSB4, SPTB, CACHD1, HOXD10, NEO1, UNC5C, SMO, AUTS2, DACH1, FAM171A2, CDH20, SAMD11, ADGRL1, HOXC4, NR2F1, SSBP3, EMILIN3, DENND5B, GJA3, SLIT1, UNK,
PTOV1, CNTFR, KDM2B, RTL5, TBKBP1, KCNN1, COL2A1, HOXA5, SOBP, SOX12, FOXC1, WASF3, KCNH2, CBX2, DYRK1B, SIX5, BRSK1, COL9A1, ROR2, FGD1, H1-10, CRTC1, EFNA2, SHC2, ITM2C,
EYA1, ZNF423, BRD3, NR2F2, TGIF2, TYRO3, ZNF516, FBRSL1, KLHL14, ZNF362, ZMYM3, PLPPR3, TCF7L1, TTC28, ROBO2, ST8SIA2, PLEKHG4B, SIX2, B4GALNT4, KMT5C, HOXD9, PABPN1, USP22, CCDC8, UNCX,
PHF21B, EMID1, AC009336.19, EFNB3, CRB2, DDN, HOXA3, CASKIN1, ECEL1, TSC2, FBN3, RBM10, SPOCK2, BMPER, ITGA8, LRRC4B, ILF3, HOXC5, DVL2, PLEKHG2, GPR173, ARHGAP33, HNRNPA0, EHMT2, ZNF618,
MAP2K7, C2CD4C, ZCCHC3, BMP7, PIANP, ANO8, SF1, HOXD4, CHRNA7, COLGALT2, SMAD9, BCL9, HOXB9, PAX2, SRRT, DMRT3, CTB-50L17.10, VARS2, SHISA8, SMARCD3, WNK2, VSTM2B, TTC24, ARHGAP39, DOT1L,
MARCKSL1, LYPD1, TMEM178A, MLLT1, B4GALNT3, RFX1, MACROH2A2, COL26A1, HOXC10, GPSM1, HOXC6, RADIL, SEMA6C, ZNF503, NPHS1, KCTD15, MEX3A, HOXA10, KIF7, MSL1, REC8, PNMA8A, NCAM1, MTA1, PKDCC,
ZFTA, USP11, AKAP8L, GAS1, SFPQ, BRD8, CIC, TRABD2B, CDH7, TMEM100, ALDH1A2, MSI1, GIGYF1, UBTF, CCDC74B, SLC22A17, TJAP1, PALM, FGF17, UNC5B, MED24, SDK2, MDK, SOX8, GOLGA2P7,
RTL6, MAML1, RNF157, EVL, HIC2, ATN1, SAFB, SALL1, HOXB6, COL11A2, FOXD2, TSHZ1, SRF, SSBP4, IL17RD, HOXB5, SHD, ZNF467, CACNA2D2, PATZ1, HOXA11, ANKRD13B, TSPYL4, NNAT, FBXO10,
ADAMTS13, APBB1, PTMS, TRIM28, ZCCHC14, SMARCA4, TSPOAP1, MEOX1, FOXC2, LUC7L3, ZNF385C, MPPED1, PCDH15, EBF4, MMP23B, PELP1, CPXM1, ZBTB12, STOX1, CCAR2, SNRNP70, WIZ, RRP7BP, SMARCD1, CITED1,
SAMD1, IL11RA, SEPTIN6, BICRA, PPP2R3B, ATXN7L2, COL9A2, SH2B1, MEX3B, KCNC1, DMWD, BTBD2, HDAC5, UBALD1, RP11-440D17.2, GPC3, CPSF7, FIZ1, ACIN1, CDH24, RCOR2, NAALAD2, TEAD2, RP11-57G22.1, ZBTB46,
PCED1A, DISP3, ADGRG2, STMN1, GPRASP2, ISYNA1, NONO, ZSCAN1, STOX2, ZNF444, FOXP4, DCC, SCNN1D, PRTG, PRRC2B, DOC2B, CDH15, ERF, COL13A1, MIR1915HG, CCDC88C, MAGED4B, MIB2, GSE1, NREP,
ARID3A, PTK7, DGKK, ADAM11, CLASRP, CUX2, PBX2, DRD4, IRF2BP1, DDX39B, PRR36, MAZ, MED25, PRDX3P3, RP13-395E19.2, ELFN1, RSPO1, C20orf96, PIAS4, KNDC1, ZNF428, EFS, PRSS50, SKI, TMEM240
